Organism: Homo sapiens
Source: Enrichr library Jensen TISSUES (part 1 of 6)
Set type: genes or proteins expressed in a tissue or cell type
Resource: http://tissues.jensenlab.org/

Genes (16227):
RAB3D, CDC37L1, ELMO2, UTS2B, DHX9, TRIM68, MAPK8IP1, GLRA1, PARP16, C2orf66, RNF135, TYW1, RASGRP4, MXRA5, CHP2, GGN, PIKFYVE, ZNF182, PRAMEF7, PRPF38A, SNAI2, CHAF1B, CYP2C18, CPT2, MFAP4,
IL10, DMRT1, ADCK2, CELA2B, XPNPEP2, GFRAL, PCED1B, SLIT3, BPHL, MRPL44, TOR2A, FAM171A2, INPP4A, GANAB, MST1, CASD1, DNAJC13, DDX28, LPAR6, GATAD2B, Q8NAX6, ZNF839, PCARE, MRGPRF, IL36R,
PTAFR, CCNE1, IFI35, LSM3, BBLN, PPME1, AGAP6, INTS15, C1orf53, GET1, PDAP1, HID1, LGALS12, TRIM43, DLG4, PTGS2, KRTCAP2, HOXA1, EFCAB13, SPINK6, AMELX, KIF5C, NIPAL4, ORM2, MMS22L,
WDR31, SPAG4, SNRPA, ADRM1, TRAP1, ACIN1, DOCK8-AS1, NPLOC4, NTN3, NHP2, CFAP73, ALKBH1, UPK1A, MPI, STX10, RRAS2, CLIC6, ATXN3, BMPR2, SEMA3C, SUMF1, C10orf55, TEX26, PRSS38, CCDC190,
MOV10L1, KCND3, TDG, COPE, DNASE1L3, ARL5B, DBH, GOLGB1, AMD1, DUSP15, RAB4BP, EBF2, C6, LEAP2, BRF1, NFATC1, RAB37, PIP4K2B, DGAT2L6, TOB1, ANKRD46, NRDC, MAD1L1, PPP1R37, CALCOCO1,
LYSMD1, ACRBP, TSLIG2, CD8B, SORD, ARV1, PSMC5, TAL1, GGA2, CMKLR1, ARL17B, SCARB1, IRAK2, DSTN, MT-CYB, PREB, LCP1, CTLA4, DDO, CCNDBP1, LIF, HIPK4, GYPC, TXN, ADGRD1,
LATS1, AMER3, IFNGR1, FBXL5, RNF148, ACSL6, COLEC11, SEMA3E, NDE1, HMG20A, PSG9, PORCN, SCAF1, ZNF428, ABCG1, MAST1, PRDM11, NPB, SNRNP48, KCNA1, PHF6, PIK3C2A, PFKFB3, OBP2A, TMEM37,
SMIM8, ZC3H11D, NBEAL2, ALDOB, MRPL55, IFT70B, VANGL1, BABAM2, CLASP1, NEDD9, PKHD1L1, ERAL1, PLK1, KLHDC10, MRPL14, NDUFA10, SLC3A2, MAOB, MRO, ZSWIM7, UTS2R, ZNHIT6, DAPK1, USB1, HSD17B8,
ZMYM2, IZUMO2, FST, ALDH5A1, LRRC14B, UBN1, TMEM9B, MUL1, CSF2RA, RELCH, GINM1, NT5E, HARBI1, SACK1G, ADGRG3, NPEPPS, TLE2, GCNT3, TRAM2, NDUFB4, SLC25A2, RCN2, GOLGA6L2, INSYN1, LGMN,
C9orf163, PDCD2, TGFBR1, C2CD4B, MMADHC, TMC7, DEFB104B, KATNBL1, IGSF8, EPB41L5, HIBADH, NIT2, RPL19, PHF21B, SZRD1, SYNGR2, CDC42SE1, HSD17B12, SIDT2, ECT2, LGALS9, PAM16, H4C13, LPIN2, MSMO1,
ZNF688, ZFP36L2, ZNF551, CUL5, BATF3, SP4, PSMC3, CASP2, ATPAF1, AQR, RASSF2, GAN, ZDHHC12, SERPINH1, TRRAP, PLA2G6, SERPINB1, SEPTIN11, SPEN, PPIL6, ETF1, VMA22, WDR25, ZSCAN22, DMPK,
PPM1J, UBIAD1, ZNF239, FLNB, UBE3B, KIAA0087, FUT5, TMEM119, LRP11, STRADB, IL33, PPP1R3A, NELL1, APOL6, CAMTA2, RNF24, GBA1, PIP4K2C, ARPIN, HEATR5A, FAM86B1, FAM217A, STOX2, SLC2A1, PRDM14,
C18orf54, ALG9, CLIP2, CNIH3, ATAD2, PTCH1, NRBF2, ANO1, RPS21, PLCH1, PCNT, ZNF559, MCAM, EPM2AIP1, GRSF1, ATP5MJ, STX19, EIF3K, ACTL6A, MCM3AP, BCL10, Q86TS6, SLC27A4, C2CD4A, CFAP52,
LRRC9, CKM, BAG3, PLPPR3, ANG, PRPF8, USP9Y, PPP1R3F, VSTM5, AIMP1, HEXIM1, ABHD12B, NUFIP1, PSMG4, PEF1, PCOLCE2, NUTF2, ATP8B3, GPAA1, EGLN3, SLC25A45, IQCB1, ADGRG2, GTF2IRD2B, L3HYPDH,
B3GNT7, COG8, RUVBL2, MRAP, MRPS18B, LOC389199, EIF4A1, TSC2, VKORC1, NAT9, KRT33B, GPATCH3, ZNF431, SLITRK6, CREM, CABLES2, ELMO3, RAB36, SMYD3, GART, FGFRL1, GLUD2, KAT6B, CD9, KIAA0930,
NECAB3, SPRY3, NLRC4, DSG3, MRPL33, HYAL4, SHMT2, SLC37A2, TBCB, CALCRL, GPR68, FAM114A1, ANAPC16, SLC30A5, VPS50, MTMR14, QKI, HS3ST6, RUSC1, FASTKD1, ALAS1, CCDC86, C6orf132, PLEKHA7, A1CF,
CERS3, SSC5D, AURKB, RAD23A, USP48, HSD17B1, TGFB1, RAB5IF, FBLIM1, YAF2, DLG5, CREB3, VSTM2L, TRIM56, GRIK2, SMOC2, CYP7B1, SCGB2A2, CCKAR, ZNF280C, SIRT2, EXT1, SEMA3A, THUMPD2, NAV3,
MDM4, MIF, RAB21, MELTF, ISCA1, MS4A8, DDX51, KCNK16, HM13, RNF112, MGA, SS18L2, KIF13B, EPRS1, FKBP5, ACVRL1, ME3, EHD2, MECR, NDUFAF7, BMI1, ZNF121, KAT6A, MDM2, RANGAP1,
GRB7, CASKIN1, NLRP13, SPTA1, CNOT6L, NIPAL3, LTC4S, TMPPE, ZNF667, STYK1, PROM1, DUSP5, CPSF3, SLC8A2, TMEM266, FBXO48, TMEM258, INTU, SCFD2, MAGT1, MFF, SACK1A, ARAP1, SYNGR1, DCC,
CPA1, C10orf88, TCL1A, COXFA4L3, EXOC6B, CCDC110, RRM1, TSPAN17, NOTCH2, ITGA5, CCDC159, FAM180B, IWS1, MGAT2, FLRT1, UBE2D3, EVPL, ASB9, WDR48, DOHH, MNAT1, ARHGEF18, FYCO1, HAX1, NKG7,
TMEM248, SETD1B, ABCB10, FAM9A, C17orf58, ADAMDEC1, EEF2K, SYK, CARD19, NIP7, UBTF, RP9, CCDC127, GUCY2C, CCDC66, ARHGEF5, VRK3, CD300LG, MRPL57, CT83, COA6, KLF3, SDE2, MOGAT1, COPRS,
ZAR1L, CCDC91, EME2, CNTNAP3B, ZNF808, CASP1, STK25, COL4A3, LINC01561, FGD6, A6NFM0, VAMP3, RGS19, PYCR1, CHRNA1, TLK1, ATP6V1G1, C6orf120, AKTIP, STC1, COX16, CUL4A, MYL6B, CD7, NAA50,
CLEC14A, WDR41, ZNF8, GLRX, ZFYVE27, NAIP, FOXD4L1, TOMM5, C1orf162, RNF32, GLDC, OSR1, RRBP1, RPA2, BCO1, TMEM182, SUPV3L1, CSTF2, ANKRD33, AMIGO2, CRBN, EBPL, CTNNA2, DENND2D, WDR59,
L3MBTL3, DEFB115, BNIP2, C1orf220, BCL2L1, LGALS2, ACAP1, AEN, KYAT1, C19orf33, MAST2, DRC9, FHIP2B, TIMM50, NIF3L1, ITIH3, BRME1, PPP1R14A, WDR62, SPANXN4, RPL27A, H2AJ, PMEL, DTX3L, PRPS2,
RORB, ZSCAN32, HACL2, CCDC138, CXCR5, PGP, EMC2, CFAP418, MSRB3, MORC3, CCDC34, RPL11, KAAG1, GSTA1, INTS13, SON, STRN, ARHGAP11A, RIMS4, SYT17, CNTN2, ORMDL3, FZD6, TVP23A, TLX3,
TYW3, ARFGEF3, GLUD1, KEAP1, FKBP1B, PGAP6, CXCL13, RGS13, PRPF18, SLITRK2, SMARCD2, SIRT6, RGN, TNRC6B, UBA52, REV3L, GALNT11, TRIM69, RPL6, SYCE1, YIPF4, MPG, XIRP1, PLEKHG3, MUC4,
PREX1, FRAS1, ITGA6, VAT1L, SEZ6L, MYG1, AP1M1, UCMA, ABCG4, MTPN, DNAJA3, MMP15, GUCD1, REXO1, GOLM2, TANC1, FAM21D, ELMOD2, RAPGEF1, ARSK, SRRM3, SLC4A5, CD320, NADK2, HOMER3,
TEX30, GSC2, RAPSN, HMGB3, WNT6, LDLR, PRRT1, C2CD3, IL2RB, SELENOV, UPF1, WDR88, SNX3, RPL7, TPSD1, EOGT, IFNA8, ENO3, MFN1, ZNF391, CLEC11A, OLIG2, PHTF2, UBL7, LGI2,
IGFL3, METTL9, RAPGEFL1, DNAJC17, TSTD2, CCNF, RC3H1, TCF21, CDC42EP1, SEC61A1, SLC39A14, DCAKD, PRKAA2, IL1RAPL1, OLAH, PRMT6, USO1, TMEM160, CSRP3, MPV17L, CNTRL, REV1, MAGEA11, THAP3, SLC5A5,
TRAF2, ZNFX1, SHD, EEF2, STAG1, OBI1, MSH2, BAIAP3, NT5C, VPS28, MIIP, RNF146, NME7, GLI1, MPC2, GFER, ANGPTL6, GNG11, RTF2, CTXN1, SUPT4H1, GTF2H1, HSF2, ZNF454, SAMD8,
FBXO31, RCBTB1, CRAT, DCTPP1, CFC1B, KYAT3, HRH2, FAM24A, MCRIP2, SGSM3, CREB3L4, CEP112, ACTMAP, CKS1B, CTSZ, CAMKK1, ADH1B, GGCX, DNAJB4, NIPAL2, MARVELD2, HRAS, WLS, SIN3B, PAFAH1B1,
OR10J3, HSD17B3, WASH4P, TDRD3, PTPRT, IFT56, PDYN, METTL16, WDR70, IFIH1, ANAPC11, PNCK, MOCOS, CLCN5, KIF18B, ACYP1, ARAP2, MAPK8IP3, IQSEC1, NUMBL, NUAK2, SLAMF7, SCAMP3, SPC24, KLK15,
APOD, SOX17, SIVA1, TBL1Y, OR10G8, SNX13, GALC, SLITRK1, ERICH1, RPS6KL1, EAF1, AFP, RABL3, SLC39A1, PTPRA, ISCA2, SF3A3, TUBA8, NLRP2, OSM, B3GLCT, CNTN5, IGFBP3, RHEB, SCNN1D,
MNS1, RPS6KA6, CCDC80, ITK, C14orf132, USP38, CAAP1, VAPA, B4GALT5, HLA-B, PRKAB2, STIP1, TREML4, GPER1, NEUROG1, ITPRID1, MESP1, LIPA, PTBP3, E2F3, PDCD6, TTC33, RAC3, NSMCE2, PTH1R,
MACROD1, YK004, MFSD1, DRC2, BDH2, NPAS3, SVEP1, EMP2, POC5, C9IZ59, GLB1L2, SNRPA1, STAT5A, ANKRD34A, PPT1, FGFR1OP2, IKZF4, SRF, SESN3, HDHD3, UHRF2, RNF170, FBRS, IDE, VSIG10,
SPATA2, EXOC3L1, PLD3, CERS6, EFNA2, CRPPA, HPS5, KRTAP27-1, AVPR1A, GALNT3, HTR4, INTS1, CRHBP, PAN2, ATG7, GRIN2D, ATP10B, TIMM17B, ZNF708, ARL6IP1, FAM194C, CNTN3, AKAP1, FNBP4, SLC22A23,
BCAP31, G6PC1, EPB41L4A, RIPOR2, TRIM37, TREX1, GNE, RHCE, MIPOL1, STOML3, ZNF385B, CEP44, NUFIP2, MRPL52, TP53TG3B, MAT2B, USP21, ZNF677, SLC16A10, AQP6, CCDC150, DHTKD1, AQP5, CIAO1, GPR137B,
MT2A, PANX2, UVRAG, NEK8, FAM91A1, CHCHD2, USP46, MIER3, THAP11, PLA1A, NCCRP1, PDK2, LRRC23, PRTG, MTMR8, SPINK9, ZDHHC8, ADORA2A, BCCIP, DRC5, LGR4, TCEA3, ACSL1, OGG1, LL0XNC01-19D8,
HABP2, CAPN7, KCNJ11, DDX60L, BOD1, SULT1B1, DNAAF6, CFAP90, MIDEAS, ERCC4, C19orf38, EIF4B, KRTAP23-1, ZBTB46, STK32C, DUOXA1, SNRPG, MORC1, GPR15, CCL4, ACSM3, N4BP2L2, CGA, LCP2, ACOX1,
SLU7, ZNF528, MFRP, FADS2, FURIN, RPL14, KRT83, TBC1D2B, PDXP, SLC27A3, HSD17B7, BRPF1, LRRC8A, AIRIM, GABPB2, COL27A1, SPOUT1, C22orf46P, CHML, TAFA5, BHMT2, CAPZA2, ACTL6B, MUC17, CFAP126,
FAM204A, SMDT1, NANOS2, KAT14, EEF1D, BCORL1, SRRD, MALRD1, ANKRD6, EPG5, DERA, TRIM31, SH2D5, IFNA4, ANXA10, FBXO9, GOLPH3, CIB3, POLR1H, SLC16A13, CEP170B, PPEF1, MEIOC, RTL10, APBA2,
AQP12B, UBXN7, NF1, DPF2, CNKSR1, PTGER1, SNCA, INSM2, BTRC, DHX30, ASNS, OAF, ALPK2, KIAA0753, MAGEA4, TCERG1, ZNF277, CNOT9, HOMER1, KALRN, ADAMTS7, MTHFD2L, LINC03124, TTR, DNAI2,
ARSJ, USP47, SBNO1, COX5B, PJVK, AGPAT2, BBC3, LSMEM1, CPXCR1, ZNF749, TTC32, SPMIP2, GALE, GET3, RNMT, MTFMT, BLZF1, HNRNPH3, EXOC4, ALDH1B1, PRMT2, SMIM5, OR8U3, CYB5R4, PIMREG,
INCA1, TBX22, RPS10, PPY, IFNA13, OPRD1, SSX2IP, AGO3, GAA, TMEM54, IKBKE-AS1, GSDMD, OAZ3, RBFOX3, TESK1, MAP1B, ZNF418, SLC39A8, C16orf89, SNX8, ZNF282, CD48, ZFYVE28, DQX1, SLC6A9,
KLF6, TRIB3, CROT, SSX5, THRAP3, RASSF3, CYP2R1, HEY1, MUM1, SNX27, DDI1, SEMA6A, KDF1, CEP72, SLC33A2, TLCD1, MRPL23, SH2D1A, CFAP65, FCRL3, NDUFS5, ENTPD5, GALNT5, BAZ2B, GNGT1,
RCN3, CYP19A1, RRAGC, KIF15, PADI3, MTHFD1, SIGLEC6, RPRD1B, CISH, TFPT, CDH13, VPS33A, TMTC2, HLCS, APIP, VARS1, TSC22D1, CCAR2, ARL13B, OAZ2, KIF23, ALDH18A1, CFAP44, SUSD6, CYRIB,
VGLL3, ST3GAL4, TUSC3, RRAGB, ZFP64, Q6ZUH9, DNAJC9, THOC2, EFCAB12, CSMD2, ATF1, AGGF1, SGSH, HINFP, LOC729974, GFRA3, NLN, LINC01549, LIMS2, DDX50, ARHGAP39, FBXO22, OPCML, CAVIN2, GALNT13,
NRXN1, NMU, CEACAM19, RAMAC, NT5C3B, ACBD6, APEX1, ZNF324, SIGLEC7, FBXL8, ZFHX4, HS3ST1, SLC17A5, TXN2, SRPK3, RAD51, STRIP1, TMED5, ITGAL, MB21D2, BPNT1, RNF113B, ZNF143, FKSG49, PLAAT3,
NDUFA2, WNT10A, TASOR2, ESRRA, SSX3, SVOPL, SPI1, TMEM60, LRG1, HUS1B, H2BW2, TMSB10, ADH1A, SURF1, C3AR1, CDK1, HNRNPC, CYYR1, NBPF12, TCP11L1, TIPE1, INSL3, ELL, CSNK1D, ATP6AP2,
TAF1A, GPATCH8, RPL28, ID1, P3H2, SSTR2, IRAK4, PURB, SLAMF8, SLC6A7, GNRH2, SSTR4, SUMO2, TENT4A, ODC1, ZWINT, KIF19, CTDNEP1, STAG3, C1orf115, FES, MCM3, CCNJ, MYCBPAP, AKAP10,
HIF1AN, BOLA2, LOC101060360, PTPA, TBC1D3, MTERF2, ZNF22, FUT6, DEFB110, ACTR3B, SEPHS1, SNAPC5, KDM5D, ATP6AP1, DHX40, BBS4, ZNF276, LSM4, CTAGE8, CLRN3, ARL2, FNDC5, ZNF581, PPFIBP2, GBA2,
WASHC5, TIMM13, ITGAE, SARS1, C14orf180, UBR2, CCN4, ZDHHC9, MYL5, PDCD1LG2, FBXO5, TSSK4, FKBP9, EIF4H, RWDD4, TMEM184C, ARL4A, RB1, PARP11, TAF9B, ADD1, ZNG1E, SH3RF1, RFX6, DCLK1,
HMGXB4, CD53, ERAP1, FCRL2, GMPPA, RIMBP2, AQP7, ZNF337, FAM163A, TRMT6, UHMK1, XAGE5, MT-ND4L, SLC9A8, RALGAPB, DDB2, SH3BP5, UNK, IGSF3, ACVR2B, KIAA1586, ZSWIM3, ZNF717, TRAPPC2, KCNJ1,
TTC22, CDKN3, NVL, CRTAP, CEACAM16, NTN1, CAST, LPAR4, ZDHHC15, CCR6, S100A7, MAGEH1, PTGER2, COX7A1, PAFAH1B3, ATP6V1F, RNF216, ZNF302, TRPA1, C1orf167, NIBAN2, CLN8, KRTAP2-3, USP15, ZBTB41,
NDUFA6, PLEKHA2, TMEM71, TMPRSS15, OXSR1, ADARB1, WDR45, FAM221B, ALS2, CHRAC1, KLHL9, CCDC198, MLLT10, PBX2, COL13A1, SLC9A2, MANBAL, GNL3L, NKAP, MRAS, RERE, DYDC1, UTP6, STOML2, PXDNL,
CEP162, SEMA7A, PAK3, NOMO2, GLRA4, RPL10A, ZNF81, ATP6V0A4, ZNF629, FBXO27, BOC, ADPRS, HACD2, CDC42EP4, TBC1D13, FAM199X, THBS1, ANPEP, SCARB2, OLFM1, GPR34, ACSL4, CBLC, CUEDC2, CFL1,
CDH6, DENND5A, WWC1, APOC1, RBMXL1, FUT9, SLC6A6, ALPK1, SAMM50, Q9P1G6, OPHN1, DNASE1, VPS36, ZNF256, BRAT1, TNMD, NR4A1, GDPD3, ADPGK, SVIL, PDSS1, AGRP, RHEX, CHTOP, ARHGAP12,
MKI67, CCDC7, SACK1C, NFYA, PNLIPRP3, VPS13B, COL6A5, GPR83, DHDDS, H0Y6Q5, SRSF10, WDR7, BKGD, ANP32A, MRPL36, H1-7, ATXN7L1, MITD1, EDC4, PLCE1, CRKL, FGFR2, CXCL12, RGS9, TCF7L2,
PLEKHM3, CEP295, H2BC18, ABCA2, AFG3L2, PDE11A, ARHGEF15, CHPT1, PSENEN, POU2F1, RPRD1A, ANKDD1A, TFPI, FAM227A, ATAD3B, LRRC70, ARMCX1, MRPL35, SLC25A41, NCKAP5, FOXO3, PRR5L, NCKAP5L, FAM149A, TRAF1,
TMX3, DIMT1, PYROXD2, CC2D2A, MECP2, MLH3, RAD54B, BCL11B, C21orf91, GIMAP1, CD46, SAXO2, PAX9, OBSL1, RPP30, TMEM161A, FAM47B, P3H4, FGL1, TP73, ZNF541, BRD10, CHCHD3, ASAP2, SERPINB6,
ALB, AEBP2, LIN28A, PEDS1, RGL3, ZNF510, POLR3H, ZSCAN25, EIF1AD, DENND2A, JAG1, ZFP69B, OR10X1, TMSB4XP4, EXOG, GDPGP1, SLC25A44, C5orf22, SCGB3A1, VSIG8, TEPSIN, HILPDA, ARF5, PRAP1, FOXF2,
MMP9, TLX2, ZBED2, SULT2A1, ADGRG6, SCYL1, RAI1, CYP17A1, TBX6, NUDT21, EIF3H, CPA2, PLIN5, ZNF786, SLX1B, SLC19A1, GPRC5A, TAPBPL, SLC46A3, LEPROTL1, SLC25A15, EPN2, GHDC, PODNL1, TNFSF10,
MYEOV, USP12, MTX3, PLSCR4, PFKP, RNF208, PGA4, RIDA, GLRX5, CFAP70, PRDM4, IMPDH1, FAAH, KRT73, UFM1, TMEM131L, NEK6, CEMIP2, SPP1, CCDC9, MAN1A1, TM6SF1, IRAK1, LRP4, FOLH1,
POR, ZDHHC4, SUCNR1, TCTN1, DCLK3, GAL3ST4, DUS1L, RAB26, TAF6, ACOT2, CRYL1, ATR, PARP14, TRIM49C, C7, MPZL2, KCNJ13, GORASP2, ADGRL4, LIMK2, CHD3, BTBD1, FOXF1, ZNF496, LAMP1,
SNRPD1, PSMA7, CHST5, ITIH1, KCNQ3, INAVA, CDK16, TADA2A, MRPS31, TLCD2, NAB2, BCOR, RCOR2, RPP14, FZD7, PRMT3, LINC01553, PHKA1, LENG1, KHDRBS3, MAPK15, TNPO3, RAB31, INTS3, DYRK1B,
STARD9, TRAF3IP2, SHF, BANK1, PABPC5, NEMP1, DNAJC3, EIF2S2, MAGEE2, LRRC7, WDHD1, TNFRSF11A, ERGIC1, SAMD7, MKRN2, MDS2, SIGLEC5, THAP7, ASXL1, SHB, NCOA6, DPAGT1, SPSB3, GPM6B, MORN4,
SNX16, LINC02089, PRCC, HIVEP3, ODF1, PLAAT1, TXNRD3, GEMIN7, KCNJ12, CCDC85B, NOD1, GRINA, ZNF415, ISCU, CRLF1, ISY1, PRKCA, TP53, PPP1R13B, VWA1, TCF7L1, IL40, SACK1E, PACRG, THAP9,
PLPP7, ADAD1, CCL3, ZNF658, GDE1, TMEM128, TERF1, DNPEP, ADCY5, DCDC2B, LAMP3, EXOC8, CEACAM18, CDKN2A, TYSND1, VPS26C, CD6, DCAF6, TXNRD1, SNTN, DCBLD2, POLDIP3, ELOVL3, B4DLE8, LINC01465,
HNF4G, UTY, KCNK5, MISP, STAC2, NDUFS6, SLC5A9, MALT1, CACNA1D, STRN4, SH3TC2, WDR91, PON3, PDSS2, AIFM1, CA4, DHPS, CEP290, IL3RA, TRIM23, GTF2H4, DCP1B, BORA, NRP2, RASD2,
COL8A2, ADAT1, ESYT3, GRIPAP1, CYP20A1, Q8NAT4, CDC42BPA, ZNF229, SLC35D1, ADAMTSL2, DNAJC6, DCTN6, DCP2, SPC25, UCP3, SPIDR, AKR1C4, UPP1, TMEM216, ZNF33B, METTL25B, ECD, TAX1BP3, DEPTOR, GM2A,
IP6K2, MT-CO3, ABITRAM, FBXL16, CAMSAP2, SMAD3, GALK1, SRGN, ZNF623, C1orf56, ESYT1, POLR2J, ELOA2, ALKBH5, ZCWPW2, GNAQ, CD207, NPC2, HLA-DMA, MPL, CACNG3, ERGIC3, TXNDC16, RDH14, AKIRIN2,
SAGE1, FOXN3, MRPL28, NDUFB10, MEF2B, NOC3L, MTNAP1, ZNF394, ZNF812P, MED29, MYO3A, CPXM1, PTPMT1, SPATA24, DARS2, NUDT15, SESTD1, ACVR1C, PCDH18, FAM3B, HIP1R, WEE2, CNPY2, PRTN3, PHF19,
SPSB1, JAKMIP1, UBE2K, ACP3, REEP3, GRIA3, MAN2A1, GID8, LARP7, PIK3CD-AS1, VSTM4, KCNN3, MPRIP, RASSF8, KRTAP2-2, ADRA2B, HMGB2, PUDP, PIP4K2A, ART3, PTPRN2, STRAP, TBC1D17, MORN2, LRRCC1,
GFPT1, ZNF649, SLC12A4, ZNF521, ZNF367, KCNIP1, IL20RB, MAN2B1, VASN, TSKS, ZNF627, CXXC1, BCL9L, FKBP8, TEKT3, CIP2A, COL4A5, DTWD1, PYGO2, AKAIN1, XRCC5, PEX7, EFCAB7, GAPT, TTLL1,
KCNIP4, STRA13, CCDC3, JAK1, RIMS2, VPS13D, LARP6, STEAP1, STXBP5, KLRK1, LEFTY1, CDC20B, LIAS, SLC1A1, ACTR1B, PID1, ITGA9, GATB, PCYT1B, C17orf100, MTG1, CCDC15, HACD1, FRMD7, ZNF429,
RPS3A, NDUFAB1, B3GNT8, AZIN2, PTGIS, CTSW, NPR3, RTL8C, IL18RAP, TBC1D8, USP4, SERPINB10, DYNC1I2, BTBD9, FBXO45, IARS2, SLC30A7, UQCRB, B3GAT2, SPTLC1, IER2, LRSAM1, SLC4A1, KLHL23, IFNA14,
LZTS3, CHRNA7, FAM168A, SRP14, NRTN, TMEM232, AKR1C2, NDUFB3, KLHL41, DHRS1, FILIP1L, TMEM108, PCLO, SLC6A3, ZSCAN5B, SP6, CLMN, PPIH, RBMY1A1, DOP1B, SPTB, BACE1, PIGW, LPL, KIF25,
REG4, PAFAH2, DCXR, LAT2, RHOQ, TUBGCP5, F5, WDFY3, SPRYD7, MBOAT2, HLA-DQB1, LYZL2, HP, MYOG, DPCD, WWC2, PRR30, SEPTIN2, PRICKLE1, PSMB8, AP1S1, IGLON5, RRM2, AP1G2, MAF1,
GP1BA, DLC1, PYCR3, PON2, CSNK2A2, ANKRD18B, COL7A1, DCX, EPAS1, CPNE9, ZNF605, FAM174C, SPRY2, SNURF, GUF1, ROGDI, RDH12, PCDH9, CCDC121, MUC20, PIGP, KCTD12, MAP1LC3B2, MSMB, VWA5A,
PRSS21, PUSL1, PPP6C, PPARA, NMNAT3, ZBTB24, EIF4E1B, OR4K1, PCDHB15, SDHA, DIPK1A, KIFC3, NUDT7, DNAJC21, SOX7, AKT1, DSP, PPP2R2B, HYLS1, ZNF419, TAB2, CENPO, PAQR5, AURKAIP1, STAM2,
ACSF2, HLA-G, TNIP3, PEX19, RELT, DNAAF1, SLC25A51, DPH5, DRG1, HADHA, COL23A1, KCNA3, HYAL1, NSD2, RBM48, ZNF502, MAML3, ATG3, MCCC2, PRSS50, ECI1, MOSPD3, RPL34, RFX3, GPR148,
BLVRA, MIEF2, DNAJC24, TMEM121, RBM20, EMC1, GPR132, ANXA2R, SPG11, SDF4, PDCD6IP, ARLN, EPGN, CBR4, GBP4, AHR, TSPAN18, PAPPA, EBI3, DHX58, DTD1, CLC, MPHOSPH8, NONO, CPNE6,
ZBTB43, ARPC2, FAM167B, FLT3LG, COASY, PRC1, IER5L, ATP6V0B, FICD, PPP4R1, KREMEN2, NPL, ICAM3, MSH3, ADIRF, PPIF, CUEDC1, BEX4, ZNF33A, ACO1, RUNDC1, BEND3, GALNT12, GAGE2A, TTC38,
CLINT1, RAF1, RETSAT, SEC23B, CHMP2A, USP25, RPL35A, MAP3K9, ASB13, ALG13, PM20D2, DPM3, LSAMP, MALSU1, FASTKD3, CABP5, PPIG, ARHGEF26, LCT, HSPBAP1, LOC100652824, RPL35, FECH, SNRNP40, UBE2Z,
TYW5, NPIPB3, PDLIM3, DAPK2, EPB41L1, MAPKAPK3, IL6ST, KCNMA1, ATRAID, PRPF40B, ABTB2, WDR83OS, KCNMB1, GREB1, RUSC2, ZAP70, CACNG7, LRIG3, HACE1, FXYD3, MYSM1, NDUFAF8, TEX12, SPEG, OR5T1,
L1TD1, TMEM87A, SEPTIN12, DAZAP1, ZC3HC1, NEU4, H1-0, SULT1A3, CIB4, TRIM41, FUT8, MADD, CYB5R3, PDP1, GOLGA6L9, DPP9, KRR1, SPMIP10, C10orf62, SWSAP1, ARIH1, MTHFS, MOB1A, STRA6, ZNF875,
RAB8A, NR2F1, PCDH12, LYZL4, ERLIN1, HOXA9, FANCB, TWF1, EDF1, CRISP3, C22orf39, ZC3H15, POMT2, RLIM, CXCL2, PACSIN1, RBM47, EPHA1, RNF144A, HCCS, PPL, SDAD1, PSMG3, BAZ1B, C9orf153,
PNPLA7, TCTA, UBA1, LYG1, BASP1, RCAN3, ZNF607, TMEM38A, ZNF142, SIDT1, COL11A1, FAM174A, AP3B2, EXOC6, FAM120AOS, PVR, WDR24, SLC71A1, NDUFV1, MARCHF4, TMBIM6, ST3GAL5, GATD1, ACBD5, SLC22A3,
PSMD9, FGF2, RNF32-DT, RBP7, INPP5D, FERMT1, MCMDC2, PAMR1, SIK3, PCYT2, NXN, FGL2, ZBED1, NPTX2, BTD, MYRIP, IL17RD, SBDS, NR5A2, KLF10, EPOR, LAMC2, RNH1, TRIM64C, NME8,
EPS15L1, ZEB1, MROH1, ZNF236, DDB1, SIPA1L2, PRSS57, NFATC2, C4orf51, PPP1R3B, NEMF, SGK2, VWA2, ADGRF1, SELENOT, CCL2, NAV2, BEX3, ZSWIM8, ARL1, RABGGTB, TMCC3, TYROBP, RBPMS2, CYLC1,
LIPC, FGFBP1, RRP1, CEP131, NLRP6, TRMT11, LYSET, F5H7K9, SSH3, UFSP1, NLRP3, TUBB1, PDIA4, BTF3L4, TPGS1, KLK12, HERPUD2, PRXL2C, ADGRG7, ZSWIM1, KANK4, HECTD3, HDGFL2, COL19A1, TSPOAP1,
MBTPS1, KSR1, ARF3, GPR45, CD1E, C12orf43, PAPOLG, COPB2, LOXL3, KLRG1, SPAG11B, WDR5, GPR155, TSSK3, AIF1, DUOXA2, MFSD2A, NAA30, AOAH, BTN3A3, ARL5A, CENPL, GTF2F2, TUSC1, FAM216A,
ERCC2, PSMC1, INO80D, ZBED8L, RNF220, ARL3, NOX1, DPYSL2, TSKU, HEPN1, ZFR2, ZNF37A, VWA5B1, SCUBE2, SLC46A1, CHD1L, NXNL1, CELA3A, IL36B, PHKG1, ZNF222, CCDC42, SEPTIN10, GRAP, MAT2A,
TMEM44, GPR176, ACOT8, SMARCD3, FRMPD2, TIMM21, POLR3C, YQ037, MZT1, EAPP, NAPRT, SPR, SIGMAR1, SEMA5A, DPP7, LOC100128374, KLHDC1, RBIS, CHST3, LARP1B, IL36A, CT47A12, GSTM4, RAN, RNF217,
PRODH, NFAM1, LYSMD2, CAVIN3, TNFSF11, NUP54, NAA38, PIGA, NKX2-8, YOD1, TIMP3, UQCC2, ADAMTS19, EIF3B, GDF5, FGD3, MRPS23, FGF17, SGTB, COMT, ZNF366, GAGE10, F3, ZP4, ATP6V0E1,
MORN3, TNS1, NPNT, HTT, KCTD11, TNFRSF6B, SEPTIN4, NDUFC2, TIGD4, SHMT1, CD300LD, LYPD5, ANKS4B, MYO10, CDKL4, SELENOW, SHOC2, WDR97, GPN1, LHCGR, C1QTNF2, RPF1, TMEM233, MAPK4, OR13C3,
ACSBG2, FGD4, GJA9, MED16, EDDM3B, PRKACG, RNPEP, NOL3, NSD3, ZNF517, PGF, HERC3, PPP2R5C, RANBP2, IL34, DGKZ, KLHL7, LOC400891, FBXL13, WHRN, EIF3C, VCY1B, EGFL7, LOC100132731, COX20,
ATP13A5, NCBP3, TRPM6, LAPTM5, PIK3R3, TEX13B, BICRAL, ALDH4A1, KCNT1, CTDSPL2, IQCK, GCK, SLC27A5, PSMD10, MYLK, PTGFRN, FAM53A, PATL1, TECPR1, NHSL1, CACNA1E, CLDND2, ERI3, SHROOM1, LAYN,
DBR1, PARN, BRICD5, LBH, CHCHD4, ARHGAP18, TPPP3, SPOP, GRTP1, ALKBH6, ANTXR2, CCRL2, DRC4, COPS4, MYOM3, PCLAF, FSD2, DYNC2I2, ZC2HC1A, CNP, XKRX, TARM1, NHSL2, NDUFA13, RNF175,
RUBCNL, ESCO1, STYXL1, NFKB2, PUS7, NCAPD3, OPA3, TMEM156, SLC16A2, ZMAT2, SLC12A3, RIPK1, SMPDL3B, FSTL1, GREM2, KMT2D, TRIO, NRGN, LETMD1, CCL23, FSIP2, CTTN, DNAJC15, ANKRD18A, NME9,
SERTAD1, SEC24B, SBF1, CCDC157, ROBO2, ARF4, GLB1L3, PRPF40A, EED, C1orf54, CD209, H1-8, ZNF268, COA7, SNX9, TUBA4A, PCSK4, EOMES, KLHL36, RRP36, IPO8, SFXN4, CPSF2, PUS3, ATP13A1,
GRB2, PRDX6, ADAM10, JHY, ZNF585A, ZNF609, CRYZL1, TAB1, PDE7B, TRIP13, ZMYND8, NME4, GRM5, NR1H2, DLX6, CEP57L1, CCT3, SULT2B1, YES1, ITLN2, DEFB127, TMA16, ZNF416, NDN, CS,
RIC3, GEM, MAGEC1, PSMB11, BUB1, TRIM14, CIPC, BTK, RTKN2, OPTN, THOC7, RAB5B, CCNE2, MYBBP1A, AMIGO1, PANK2, DNAJC4, SLC25A19, EIF2B5, CES3, CIMAP1D, ZNF215, NFIL3, CTH, METTL6,
SEPTIN14, UBE2D2, CRYBA2, SLCO4C1, MTRF1, HDDC2, ELOA3P, FOXA2, PRR23B, MIS12, H7BYR5, TWNK, SLC25A35, IL18BP, A8MZ04, EEA1, SERPINA6, SMTNL2, SFPQ, CATIP, RFXAP, ANKRD45, CHMP4B, ICAM2, MAP2K3,
FDPS, STAC, C5orf63, JMY, TMEM144, ZNF317, FZD2, ADGRE1, RECQL, IBA57-DT, TMEM131, CCDC186, IGFBP4, CDCA7L, SV2B, VIPR2, SIRAL2, S100A4, B3GNT6, ENO1, DSCR8, CYB561D1, PATZ1, POTEC, TACR3,
FPGS, CHURC1-FNTB, RAMP2, PNRC1, CACNG5, TTLL4, PRSS36, SEZ6, VRTN, LOC100996378, PLGLB1, DDIT4L, LRRC56, SSRP1, TIPARP, MT1F, COPS8, BNC2, MRPS12, NUCB1, NPVF, HK1, SLC75A1, RBL2, ATP6V1A,
UBAP2, SKOR2, GOLGA2, HSPG2, POFUT3, ZNF34, HDHD5, EWSR1, CSTF1, ASGR1, D6RHG8, HOXC10, CCDC88A, MTCL3, DNAJB9, NBPF11, AFG1L, CD22, FAABTP, WNT7B, LYPD6, OR4X2, CAPN10, NFU1, PRICKLE4,
PYGM, RBM27, CCDC88C, TMT1A, TMX4, VAV2, SERTAD2, ALOX15, CD59, ACER1, CACNA2D4, PCDHAC2, MTFR2, ISX, WIZ, ATP7A, ELF1, TMEM8B, GOLGA6L6, AGTPBP1, SCN7A, CCNC, SLC10A4, VPS16, ZBTB38,
ZNF596, KLK1, APTX, EDEM2, WASL, VEGFD, PHC1, ZNF275, MLST8, CDAN1, CCL18, GADD45A, RBMX, TTYH3, GBX2, PNLIP, CNTN4, HTR2C, CDHR4, PPM1K, SOX18, PROZ, CDK12, SUMF2, INKA2

Gene set: Stomach
